GO term: secretory granule lumen
Species: Bos taurus
Database: Gene Ontology annotations
Description: The volume enclosed by the membrane of a secretory granule.
Identifier: GO:0034774
Parent terms: is a cytoplasmic vesicle lumen; part of secretory granule
Child terms with annotated genes: chromaffin granule lumen (2); azurophil granule lumen (1); dense core granule lumen (4)
Aspect: cellular component
Evidence codes: IDA direct assay; IEA electronic annotation; ISS sequence or structural similarity

Genes annotated directly (4):
- SERPINI1 (serpin family I member 1): located in, IEA
- PCSK1 (proprotein convertase subtilisin/kexin type 1): located in, IEA
- GRP (gastrin releasing peptide): located in, IDA PMID:2755876
- DBH (dopamine beta-hydroxylase): located in, ISS; IEA

Further genes annotated to more specific terms (5):
PRTN3, IGF1, PDYN, PENK, VPS13A
